Organism: Homo sapiens
Source: Enrichr library ENCODE TF ChIP-seq 2015
Set type: target genes near binding peaks of a transcription factor in ChIP experiments
Resource: http://genome.ucsc.edu/ENCODE/downloads.html

Genes (2000):
AAK1, AAMP, AAR2, AARS2, ABCA17P, ABCD1, ABCD3, ABCE1, ABCG4, ABHD5, ABI1, ABLIM3, ABO, ABR, ABT1, ABTB3, ACAD9, ACADM, ACADS, ACBD6, ACOT13, ACOX3, ACP2, ACSF3, ACSL3,
ACTB, ACTL8, ACTR2, ACTR3B, ACTR6, ADAM17, ADAMTSL5, ADAP1, ADAT1, ADD2, ADIPOR1, ADO, ADPGK, ADPRS, ADSS2, AFF1, AFG2A, AFG2B, AGK, AGL, AKAP9, ALAD, ALG10, ALG13, ALG14,
ALG2, ALG5, ALKBH2, ALOXE3, AMN1, AMOTL1, ANKHD1, ANKHD1-EIF4EBP3, ANKIB1, ANKMY2, ANKRA2, ANKRD20A11P, ANKRD31, ANKRD40, ANKRD44, ANKRD46, ANKRD52, ANKS6, ANP32B, ANXA2, ANXA2P2, AP2A2, AP3B1, AP4E1, AP4M1,
APBB3, API5, APLF, APLN, APMAP, APPBP2, AQP11, AQR, ARF6, ARHGAP33, ARHGAP39, ARHGEF26-AS1, ARL15, ARL2, ARL2-SNX15, ARL6IP6, ARL8B, ARMC10, ARMC7, ARPC1A, ARRDC2, ARSK, ART5, ARV1, ASAH1,
ASB8, ASF1A, ASL, ASPM, ATAD2B, ATAD3A, ATF7IP2, ATG16L1, ATG4C, ATG7, ATIC, ATL3, ATN1, ATOX1, ATP5F1B, ATP5F1D, ATP5F1E, ATP5MC1, ATP5MJ, ATP5PD, ATPAF2, ATR, ATRIP, ATRN, AUNIP,
AVL9, AXIN1, AZI2, B2M, B3GALT4, B3GAT3, B3GLCT, B4GALNT1, BABAM2, BAIAP2, BAK1, BBIP1, BBS1, BBS10, BBS2, BCAR3, BCAS4, BCOR, BCRP2, BCS1L, BECN1, BEND3, BEST1, BFAR, BIRC2,
BIRC3, BLCAP, BLOC1S4, BLOC1S5, BLOC1S5-TXNDC5, BLOC1S6, BLTP3A, BMS1P4, BNIP3L, BOD1L1, BOLA3, BOLA3-DT, BORCS5, BRD9, BRF2, BRMS1, BRPF1, BTBD1, BTBD18, BTC, BUB1, BUD13, BUD31, BYSL, C10orf88,
C12orf43, C17orf75, C18orf32, C19orf48P, C1D, C1orf115, C1orf116, C1orf35, C1QL4, C1RL, C1S, C21orf58, C3orf80, C5orf15, C5orf34, C6orf120, C6orf89, C7orf25, C9orf40, C9orf78, CA5BP1, CACNG7, CAD, CALB1, CALCOCO2,
CALHM5, CALM1, CALR3, CAMLG, CAPN1, CASP3, CASP7, CATSPER2P1, CATSPER4, CATSPERD, CATSPERG, CATSPERQ, CATSPERT, CAV1, CAVIN1, CBLN2, CBX5, CC2D1B, CCBE1, CCDC116, CCDC142, CCDC146, CCDC167, CCDC175, CCDC24,
CCDC28A, CCDC57, CCDC59, CCDC69, CCDC82, CCDC86, CCDC88A, CCDC90B, CCNC, CCSER2, CCT4, CD2BP2, CD55, CD59, CD80, CDAN1, CDC14A, CDC26, CDC27, CDC37L1, CDC42, CDC42SE1, CDC45, CDC6, CDCA4,
CDCA5, CDCA7, CDH15, CDK2, CDK2AP2, CDK4, CDK5RAP1, CDKN1C, CDKN2AIP, CDS2, CEBPA, CEBPB, CELF1, CEMIP2, CENPF, CENPL, CEP135, CEP290, CEP55, CEP57L1, CEP83, CEP85, CERCAM, CERS5, CES3,
CETN2, CFAP119, CFAP210, CFAP57, CFAP58, CFDP1, CGB1, CGB2, CGRRF1, CHCHD1, CHCHD10, CHCHD5, CHD2, CHMP1B, CHMP4C, CHN1, CHP2, CHTF18, CHTF8, CIAO1, CIB2, CILK1, CIP2A, CLGN, CLHC1,
CLK2, CLNS1A, CLOCK, CLTB, CLU, CLUHP3, CMC1, CMTR1, CNIH4, CNNM3, CNNM4, CNOT2, CNST, COA3, COG2, COG8, COIL, COL23A1, COMMD1, COMMD2, COMTD1, COPS4, COPS7B, COQ10A, COQ10B,
COQ5, COX20, CPAP, CPD, CPED1, CPLANE2, CPNE4, CPSF1, CPSF6, CRACR2A, CRBN, CREB3, CREG1, CRLF3, CRY1, CSAG1, CSE1L, CSKMT, CSPP1, CSRNP1, CSRNP2, CSTPP1, CTCF, CTDP1, CTNNB1,
CTR9, CTSF, CTSZ, CUEDC2, CUL2, CUL4A, CXCL2, CYB561D1, CYB5R4, CYBRD1, CYP3A5, CYREN, CYRIB, DAPK3, DARS2, DBF4, DCAF12, DCAF6, DCK, DCPS, DCTN1, DCUN1D5, DDX18, DDX20, DDX21,
DDX41, DDX46, DDX47, DDX51, DDX59, DDX6, DEF6, DELE1, DENND4B, DHFR, DHRS13, DHRS7, DHX15, DHX40, DKKL1, DLG1, DLGAP1-AS1, DMAC2, DMAP1, DNA2, DNAAF11, DNAJC1, DNAJC11, DNAJC16, DNAJC18,
DNAJC19, DNAJC28, DNLZ, DNM1L, DNMT1, DNMT3A, DNPH1, DNTTIP1, DPF1, DPH5, DPH6, DPH7, DPM2, DPP8, DPY19L1, DRAM1, DRAM2, DRC8, DRG2, DSCR4, DSCR8, DTWD1, DUS1L, DUS2, DUS4L,
DUSP11, DUSP18, DUT, DXO, DYM, DYNC2I1, DYNC2I2, DYNLL1, DYNLT2, DYNLT2B, E2F3, E2F4, E2F6, E2F8, EAF1, EARS2, EBPL, ECD, ECE2, ECH1, EDC4, EFHC1, EFNA4, EGLN3, EHD2,
EHD3, EI24, EID1, EID2, EIF1AD, EIF2B1, EIF2B3, EIF2B4, EIF2D, EIF2S1, EIF3G, EIF3I, EIF3K, EIF4E2, EIF4EBP3, EIF5B, ELAC1, ELMOD3, ELOVL6, ELOVL7, ELP2, ELP6, EMC3, EMC4, EMC7,
EME1, EMG1, EMP2, ENDOD1, ENTPD3-AS1, ENTREP3, ENY2, EOLA1, EOLA2, EP400, EPB41L2, EPB41L5, EPCIP-AS1, EPHX1, EPRS1, ERAL1, ERCC4, ERCC5, ERI1, ERICH6, ERLIN2, ERMARD, ERMN, ERMP1, ERO1B,
ERP29, ERV3-1, ESCO1, ESYT1, ETHE1, EXD1, EXO1, EXOC2, EXOG, EXOSC10, EXOSC9, EXT2, EYA3, EZH2, F2R, F5, FA2H, FABP5P3, FADS1, FAF2, FAM114A2, FAM120B, FAM131C, FAM149B1, FAM162A,
FAM171A2, FAM174C, FAM222B, FAM225A, FAM225B, FAM227B, FAM241B, FAM50B, FAM66B, FAM8A1, FANCD2, FANCI, FANCL, FASN, FAU, FBF1, FBXL13, FBXO28, FBXO34, FBXO4, FBXO45, FBXW11, FBXW5, FCHO2, FDX1,
FGD2, FHIP2B, FIBP, FICD, FIS1, FITM2, FLJ32224, FLJ36000, FLJ40852, FLJ45983, FLNB, FLT3LG, FNTB, FOS, FOSL2, FOXA3, FRA10AC1, FRMD8, FRS2, FSD1L, FTH1, FTL, FTSJ1, FUCA1, FXYD5,
FZD3, FZD4, G3BP2, GAA, GAB1, GALK2, GALNT4, GALT, GAPVD1, GARRE1, GATC, GCHFR, GCN1, GDI2, GEMIN4, GEMIN7, GET1, GET4, GFER, GFM1, GFM2, GGT7, GID4, GINS1, GIT2,
GJC3, GLB1L, GLCE, GLG1, GLIPR1L2, GLOD4, GLTP, GLUD2, GMDS, GMFB, GMPR2, GMPS, GNAI3, GNAL, GNB1L, GNB2, GNB4, GNL2, GNPDA1, GOLGA2, GOPC, GORASP1, GOSR2, GOT2, GPAM,
GPCPD1, GPKOW, GPR160, GPRC5B, GRAMD1C, GRHPR, GRIK4, GRK4, GRPEL2, GRPR, GSS, GSTCD, GSTP1, GTF2E2, GTF2H3, GTPBP10, GTSE1, GTSE1-DT, GTSF1, GXYLT1, GYG1, GYS1, H1-10, H1-10-AS1, H1-4,
H2AC17, H3P6, H4C8, HADH, HADHA, HADHB, HAPSTR1, HARS1, HAT1, HAUS5, HBQ1, HCG11, HCG25, HDAC3, HEATR5A, HEATR5B, HEBP2, HECTD2, HECTD3, HECTD4, HELQ, HEPH, HEXIM2, HIBCH, HIC1,
HIGD2A, HIP1, HLTF, HM13, HMBS, HMGB3P1, HNRNPM, HNRNPU, HNRNPUL1, HNRNPUL2, HNRNPUL2-BSCL2, HOOK2, HPF1, HPS6, HRC, HROB, HS1BP3, HSD17B6, HSDL1, HSP90B1, HSPA4, HSPA4L, HSPA9, HUS1, HUWE1,
HYKK, IARS1, IDH3G, IDI1, IDS, IER5, IFI35, IFNAR1, IFNAR2, IFRD2, IFT38, IFT46, IFT56, IFT70A, IGBP1, IGF1, IGF2BP3, IGHMBP2, IL6R, INO80C, INO80D, INPP5B, INSYN2B, INTS10, INTS14,
INTS5, IPO4, IPO9, IPPK, IQCC, IRAG1-AS1, IRAK2, IRAK4, IRF1, IRF6, IRF9, ISL2, ITCH, ITGA6, ITGB1, ITGB1BP1, ITPK1, ITPR1, ITSN2, IVNS1ABP, IWS1, JRK, JUNB, KANSL3, KARS1,
KAT2B, KAT5, KATNA1, KATNB1, KATNBL1, KAZALD1, KBTBD4, KBTBD7, KCNJ6, KCNK5, KCNT1, KCTD18, KCTD21, KCTD5, KDELR1, KDM3B, KDM4A, KDM5B, KDM5C, KEL, KHDC1, KIAA1143, KIAA1191, KIAA1586, KICS2,
KIF15, KIF21A, KIF23, KIF5B, KIF9-AS1, KIFC3, KIZ, KLF1, KLF10, KLHL23, KLHL24, KPNB1, KRABD5, KRAS, KRT19, KRTCAP2, KYAT1, LAGE3, LAMP1, LARS2, LBH, LCLAT1, LDAF1, LDLRAP1, LEO1,
LHPP, LIG3, LIN7B, LINC00240, LINC00466, LINC01530, LINC01547, LINC02897, LINS1, LIX1, LMAN2, LMNB1, LNPK, LOC100128164, LOC100130691, LOC100130890, LOC100130950, LOC100134229, LOC100190940, LOC100268168, LOC100270746, LOC100272228, LOC100287042, LOC100287765, LOC100288181,
LOC100289495, LOC100293516, LOC100499227, LOC100505549, LOC100505676, LOC100505687, LOC100505826, LOC100506233, LOC100506474, LOC100506649, LOC100506866, LOC100507217, LOC100507246, LOC100507250, LOC100507373, LOC100507377, LOC100507557, LOC100507564, LOC144486, LOC145783, LOC148413, LOC148709, LOC150776, LOC158572, LOC254128,
LOC283050, LOC285441, LOC285626, LOC338758, LOC388796, LOC401052, LOC401588, LOC440117, LOC440925, LOC554206, LOC642852, LOC643339, LOC643650, LOC643770, LOC648691, LOC728066, LOC728084, LOC729156, LOC93622, LOH12CR2, LRATD2, LRCH3, LRGUK, LRP10, LRRC36,
LRRC47, LRRC56, LRRC59, LRRC71, LRRC8A, LRRC8C, LRRC8D, LRRC8E, LRRFIP2, LRWD1, LSM10, LSM11, LTV1, LUC7L, LUZP6, LXN, LYRM4, LYRM7, LYRM9, LZTFL1, MACC1, MAEA, MAGEA12, MAGEB2, MAGEH1,
MAGOH, MAK, MAN1A1, MAN1B1, MAN2A1, MAP3K20, MAP4K5, MAPK1IP1L, MAPK8IP3, MAPKAP1, MAPT, MARCHF3, MARCHF7, MARCHF8, MAST1, MATCAP1, MATCAP2, MB, MBD2, MBLAC2, MBTPS2, MCAT, MCIDAS, MCM3AP-AS1, MCTS1,
MDH2, MDM2, MDP1, MEAF6, MECR, MED16, MED18, MED23, MED26, MED4, MEF2A, MELK, MELTF, MEST, METTL13, METTL2A, METTL2B, METTL9, MFAP3, MGA, MGAT4B, MGC72080, MICAL3, MICOS10, MICOS10-NBL1,
MIEN1, MIF4GD, MIMS1, MINDY2, MIR100HG, MIR1322, MIR1323, MIR148A, MIR1538, MIR1539, MIR22, MIR301B, MIR3175, MIR3193, MIR320A, MIR3652, MIR3917, MIR3939, MIR4442, MIR4461, MIR449C, MIR4515, MIR4521, MIR4651, MIS18A,
MISO1, MKRN1, MKRN2, MLLT11, MMAA, MMP17, MMUT, MNAT1, MOB1B, MOB3A, MOB3B, MORN1, MPI, MREG, MRM1, MRM2, MRPL12, MRPL15, MRPL17, MRPL20, MRPL21, MRPL23, MRPL27, MRPL36, MRPL37,
MRPL38, MRPL39, MRPL49, MRPL53, MRPL55, MRPL58, MRPL9, MRPS11, MRPS15, MRPS18A, MRPS2, MRPS21, MRPS24, MRPS33, MRPS7, MRPS9, MRTO4, MS4A15, MS4A3, MTDH, MTERF1, MTERF4, MTF2, MTFR1, MTFR1L,
MTHFD1L, MTIF2, MTMR6, MTMR9, MTPN, MTRES1, MTX1, MTX2, MUS81, MXI1, MYBL1, MYEOV, MYH7B, MYH9, MYLIP, MYO18A, MYO19, MYRIP, N4BP3, NAA20, NABP2, NADK2, NAE1, NAPEPLD, NASP,
NAXD, NBEAL2, NCBP2, NCEH1, NCKIPSD, NCOA3, NCOA5, NCOR1, NDC1, NDST2, NDUFA10, NDUFA12, NDUFA7, NDUFAB1, NDUFAF1, NDUFAF4, NDUFAF6, NDUFB10, NDUFB11, NDUFB7, NDUFS3, NDUFS5, NDUFV1, NDUFV2, NECAB3,
NECAP2, NEDD4, NEDD8, NEDD8-MDP1, NEK5, NEK7, NEK9, NEMP1, NEURL3, NFAT5, NFATC2IP, NFATC4, NFE2, NFE2L2, NFIA, NFKBIA, NFYB, NHEJ1, NHLRC4, NIPA1, NIPAL3, NIPSNAP2, NKAPD1, NLE1, NLRX1,
NME6, NMU, NMUR1, NOC4L, NOL8, NOL9, NOM1, NOP10, NOP53, NOTCH2NLA, NOXA1, NPPC, NQO1, NRF1, NRTN, NSL1, NSMAF, NSMCE2, NSMCE4A, NSRP1, NSUN5, NUCB1, NUCB2, NUDT1, NUDT18,
NUF2, NUFIP2, NUP107, NUP133, NUP214, NUP43, NUP54, NXF1, OCIAD1, OCRL, OGDHL, OGFOD2, OGFOD3, OGT, OMA1, OPLAH, OR51S1, ORAI1, OS9, OSBPL3, OSBPL6, OSGIN1, OSR2, OTUD3, OTUD7B,
OVCA2, OXTR, P4HTM, PABIR1, PABPC1, PABPC4, PACC1, PADI4, PAF1, PAGR1, PAIP2, PAK6, PALM3, PAPSS1, PAQR3, PARD6B, PARK7, PARL, PARP1, PAXBP1-AS1, PCDHB10, PCDHB13, PCDHB18P, PCDHGA11, PCDHGA2,
PCDHGB7, PCIF1, PCNA, PCP4, PDCD2, PDE12, PDE4A, PDE8A, PDLIM1, PDRG1, PDS5A, PDS5B, PDSS2, PDZD9, PEMT, PET117, PEX12, PEX3, PFDN5, PFKFB3, PGBD1, PGM2, PGPEP1, PHAF1, PHB1,
PHB2, PHC3, PHF21A, PHF6, PHKB, PHOSPHO1, PHOSPHO2, PHOSPHO2-KLHL23, PI4KA, PIGG, PIGU, PIGY, PIH1D2, PIK3C3, PIR, PISD, PJVK, PKD2L2, PKIG, PKN2, PKN3, PLEKHA3, PLEKHA8, PLEKHF2, PLEKHM3,
PLK1, PLK4, PLOD3, PLPP6, PLS1, PLXNB3, PMF1, PMF1-BGLAP, PMM1, PMM2, PMPCB, PMS2P3, PNKP, POFUT3, POGK, POGLUT1, POGLUT3, POLB, POLD3, POLH, POLR1E, POLR1H, POLR2C, POLR2E, POLR2H,
POLR3B, POLR3C, POLR3D, POLR3G, POLR3K, POLRMT, POMGNT2, POMP, POMT1, POMT2, POP4, POR, POT1, PPA2, PPAT, PPID, PPIF, PPIG, PPIH, PPIL4, PPM1E, PPM1K, PPME1, PPP1R14A, PPP1R3E,
PPP1R42, PPP2R1B, PPP2R5A, PPP3CB, PPP3CC, PPP6C, PPT1, PPWD1, PRAME, PRCC, PRCP, PRDM1, PRDX2, PRDX5, PRDX6, PRICKLE3, PRKAB2, PRKCG, PRKCI, PRKCQ, PRKCSH, PRKN, PRKRIP1, PRMT7, PRORSD1P,
PRPF18, PRPF3, PRPF4, PRPF40B, PRR16, PRR19, PRRC2C, PRSS21, PRSS30P, PRUNE1, PSD4, PSMC3IP, PSMC5, PSMD12, PSMD2, PSMG3, PSMG3-AS1, PSMG4, PTBP3, PTCD1, PTDSS2, PTGER3, PTP4A1, PTPN9, PTPRE,
PTPRM, PTPRU, PUS7L, PWWP2A, PXYLP1, PYCARD, PYGO2, QSOX1, R3HCC1, RAB12, RAB31, RAB36, RAB39A, RAB5IF, RABGGTA, RAD23B, RAD51D, RAD54B, RAD54L, RADIL, RAF1, RALA, RALBP1, RANBP9, RASGEF1B,
RASGRP1, RBBP5, RBBP6, RBL1, RBL2, RBM10, RBM11, RBM14, RBM14-RBM4, RBM28, RBM34, RBMX2, RBSN, RCC1L, RCHY1, REDIC1, REEP5, RELL2, REPIN1, RETSAT, REX1BD, REXO2, RFC1, RFESD, RFXANK,
RGPD8, RGS5, RGS9, RGS9BP, RHBDD3, RHEBL1, RHOBTB3, RHOT2, RHOV, RIOK2, RIOX1, RIPK2, RLF, RNASEH2B, RND3, RNF11, RNF111, RNF139, RNF141, RNF144A, RNF146, RNF168, RNF2, RNF216, RNF216P1,
RNF39, RNF44, RNF7, RNMT, ROPN1L, RP9, RPA2, RPAP1, RPF2, RPIA, RPL13, RPL14, RPL21, RPL21P28, RPL22, RPL26L1, RPL29, RPL35, RPL35A, RPL36, RPL37, RPL38, RPL41, RPLP0, RPN2,
RPP14, RPP30, RPP38-DT, RPS10, RPS10-NUDT3, RPS13, RPS15, RPS16, RPS19, RPS2, RPS20, RPS21, RPS23, RPS25, RPS26, RPS27L, RPS3A, RPS4X, RPS6KC1, RPS7, RPS8, RPSA, RPSA2, RRP1, RRP1B,
RRS1, RSAD1, RSBN1, RSBN1L, RSF1, RSL24D1, RSRC1, RSRP1, RTCA, RTL10, RTTN, RUBCN, RUFY2, RUFY4, RUSC1, RUSC1-AS1, RUSF1, RWDD1, RWDD2A, RWDD3, S100A11, S100A13, S100PBP, S100Z, SAAL1,
SACK1D, SAGE1, SAMD8, SAMHD1, SAT1, SCAF11, SCAMP1, SCARNA2, SCCPDH, SCFD1, SCFD2, SCN2A, SCNM1, SCO2, SCYL3, SDAD1, SDC1, SDHB, SEC13, SEC22B, SEC24D, SECISBP2L, SELENOH, SELENOT, SELL,
SEMA3G, SEMA7A, SERP1, SETD4, SETD6, SF3A3, SFPQ, SFT2D1, SFT2D2, SH3GLB1, SHF, SHQ1, SIKE1, SIN3A, SIRT4, SIX5, SKIDA1, SLC10A7, SLC11A2, SLC13A4, SLC14A2, SLC16A13, SLC19A1, SLC1A5, SLC20A2,
SLC25A13, SLC25A15, SLC25A16, SLC25A22, SLC25A37, SLC25A38, SLC25A39, SLC25A4, SLC25A40, SLC25A5-AS1, SLC2A1, SLC30A5, SLC30A6, SLC30A7, SLC33A2, SLC35A2, SLC35B2, SLC35B3, SLC35B4, SLC35E3, SLC35E4, SLC35F5, SLC35F6, SLC36A1, SLC36A4,
SLC37A3, SLC37A4, SLC38A4, SLC39A11, SLC46A1, SLC50A1, SLC60A2, SLC71A1, SLC7A6OS, SLC9A8, SLTM, SLX4, SMAD3, SMARCC2, SMCP, SMG7-AS1, SMG8, SMIM13, SMPD2, SMUG1, SMYD3, SNAR-G1, SNAR-G2, SNHG11, SNHG15,
SNHG32, SNHG7, SNIP1, SNORA17A, SNORA28, SNORA57, SNRPD1, SNRPE, SNTB2, SNX10, SNX18, SNX3, SNX9, SOCS3, SOCS5, SOD1, SOS1, SP5, SPAG5, SPATA2L, SPATA7, SPDYC, SPECC1, SPG11, SPG21,
SPOCK1, SPRYD4, SPSB2, SREK1, SRF, SRFBP1, SRP68, SRPRA, SRRM2, SRRM3, SRSF10, SRSF3, SRSF4, SRSF5, SRSF9, SRXN1, SSBP1, SSBP4, SSR2, SSU72, ST20, ST3GAL3, STAG3L4, STAM, STAM2,
STAR, STARD7, STAT1, STEAP1, STEAP1B, STIMATE, STIMATE-MUSTN1, STK16, STK4, STK40, STMN3, STOML2, STRADA, STRN, STXBP5, STXBP5L, STYK1, STYXL1, SUCO, SULF2, SUMF2, SURF6, SUV39H2, SVIP, SVOP,
SYDE2, SYNGR2, SYP, SYPL1, SYS1, SYS1-DBNDD2, TAB1, TACO1, TADA1, TAF1, TAF11, TAF13, TAF1A, TAF1B, TAF1C, TAF4B, TAF6, TAFA2, TATDN3, TBC1D13, TBC1D19, TBCE, TBL2, TBL3, TBX1,
TCEA1, TCF12, TCHP, TCTN1, TCTN3, TEDC1, TEFM, TEKT4P2, TENT4B, TERF2IP, TESK2, TESMIN, TET1, TFAP4, TFB2M, TFR2, TFRC, TGM2, THADA, THAP6, THAP7-AS1, THEM5, THOC1, THOC2, THRAP3,
THSD1P1, THUMPD3, TIFA, TIGD1, TIGD7, TIMCC, TIMM13, TIMM17B, TIMM29, TIPARP, TIPRL, TK1, TLCD4-RWDD3, TLE2, TLE3, TLL2, TLR10, TLR6, TMA16, TMBIM1, TMBIM6, TMC4, TMC7, TMEM101, TMEM106C,
TMEM14A, TMEM14C, TMEM150A, TMEM175, TMEM184A, TMEM198, TMEM222, TMEM223, TMEM231, TMEM234, TMEM259, TMEM260, TMEM41A, TMEM51, TMEM51-AS1, TMEM9B, TMLHE, TMOD4, TMSB4X, TMX4, TNFRSF10B, TNFRSF21, TNPO2, TNS1, TOB2,
TOM1L1, TOMM20, TOMM20L, TOMM22, TOP3A, TOR1A, TOR1B, TOR4A, TOX4, TPD52L1, TPD52L2, TPGS1, TPH2, TPPP3, TPRKB, TPST1, TRA2A, TRAF6, TRAPPC14, TRIAP1, TRIM56, TRIP13, TRIP4, TRIP6, TRIR,
TRMT10C, TRMT13, TRMT2A, TRMT44, TRNAU1AP, TRPC2, TRPC4AP, TRPM7, TRPT1, TSC22D3, TSC22D4, TSEN15, TSEN54, TSFM, TSN, TTC21A, TTC39A, TTC4, TTC5, TUBA1C, TUBB2A, TUBB4B, TUFM, TWSG1, TXLNA,
TXNDC11, TXNDC2, TXNIP, TXNRD1, TXNRD2, TYK2, TYRO3, UBA52, UBALD1, UBASH3A, UBE2H, UBE2I, UBE2L3, UBE2T, UBE2V1, UBE2W, UBE3B, UBE3D, UBL7, UBR1, UBXN1, UBXN7, UEVLD, UFL1, UFSP2,
UGDH, UIMC1, ULK3, UQCC5, UQCC6, UQCRC1, URB2, UROD, USE1, USF1, USP2, USP25, USP3, USP30, USP48, USP53, UTP15, UTP23, UTP25, UTP4, UTP6, VASP, VDAC3, VGF, VIPAS39,
VPS13B, VPS13C, VPS13D, VPS25, VPS29, VPS36, VPS37D, VPS39, VPS51, VPS72, VPS9D1, VRK2, VSIR, VTI1B, VTRNA1-1, VTRNA1-2, WASHC2C, WASHC3, WASHC5, WASL, WDR13, WDR31, WDR41, WDR54, WDR55,
WDR70, WFDC10A, WFDC3, WRNIP1, WSCD2, WT1-AS, WTAP, XPR1, XRCC2, XRRA1, XTBD1, XYLB, YARS1, YIPF2, YKT6, YME1L1, YTHDC2, YTHDF2, ZBED5, ZBED8L, ZBTB33, ZBTB41, ZC3H10, ZC3H3, ZC3H7A,
ZC3H7B, ZC3HC1, ZCCHC4, ZCCHC8, ZDHHC1, ZDHHC17, ZDHHC5, ZER1, ZFAS1, ZFP1, ZFP36L1, ZFPL1, ZGPAT, ZKSCAN1, ZKSCAN4, ZKSCAN5, ZKSCAN8, ZMAT1, ZMAT3, ZMIZ1, ZMPSTE24, ZMYM1, ZNF136, ZNF160, ZNF180,
ZNF184, ZNF202, ZNF205, ZNF205-AS1, ZNF211, ZNF22, ZNF224, ZNF23, ZNF239, ZNF25, ZNF266, ZNF271P, ZNF276, ZNF280C, ZNF281, ZNF282, ZNF283, ZNF292, ZNF304, ZNF324, ZNF326, ZNF33B, ZNF35, ZNF384, ZNF410,
ZNF436, ZNF445, ZNF485, ZNF488, ZNF521, ZNF543, ZNF548, ZNF554, ZNF562, ZNF564, ZNF569, ZNF575, ZNF581, ZNF582, ZNF593, ZNF600, ZNF638, ZNF646, ZNF649, ZNF668, ZNF669, ZNF674, ZNF681, ZNF687, ZNF69,
ZNF696, ZNF707, ZNF74, ZNF746, ZNF75A, ZNF76, ZNF764, ZNF767P, ZNF770, ZNF771, ZNF778, ZNF785, ZNF789, ZNF799, ZNF804B, ZNF846, ZNF862, ZNFX1, ZNHIT1, ZNRF2, ZP3, ZRSR2, ZSCAN30, ZSCAN9, ZSWIM7

Set: SMC3 K562 hg19
